# BICR22

Organism: Homo sapiens
Source: Harmonizome dataset COSMIC Cell Line Gene Mutation Profiles
Set type: cell line
Association: gene-cell line associations by mutation of gene in cell line
Measurement: gene mutation by data aggregation

cell line derived from upper aerodigestive tract (Cancer Cell Line Encyclopedia)

Genes (348):
SEC24B SPEG EP400 SLC26A9 KIAA1217 PPEF2 PPP1R13B SIPA1 NOS3 ZNF592 TMEM213 B3GALT4 ASH1L PPP1R13L ULBP3 TIMD4 ACYP1 LRRC37A IL16 TANC2 NAV1 FBN1 RHPN2 PDZD2 DIAPH3
LRRC1 MPZL3 TAOK1 ARL13B DYNC1H1 MGMT ZBTB2 LYST ABCC1 BTN3A2 NEB MAN2C1 KIAA1549 HNRNPD GALNS H1-7 SLC7A11 SEC61B KLHL26 HEATR1 FLJ45831 PAK1 TEX13A CNGA1 DLGAP1
CENPF ZNF224 PRAP1 ZNF521 ANO5 PRAMEF1 PLCL1 EHD4 ZNF679 SLC4A10 CCDC80 GRIN2A ZNF93 CDHR5 OC90 CHD6 ACSM5 AUTS2 PLD6 BRWD1 SH3BP4 AHCTF1 ADGRF1 MAGEB2 ZNF569
ARHGEF18 ASAH1 TEX10 TMEM33 TLCD2 RELN ATP7B MRGPRG PKD1 REEP3 STAM HYDIN WWC3 WDR41 TUBB2A ZNF785 DCSTAMP SPTAN1 TRPM6 RAD51B OR5AP2 OR5K2 STK11IP ZDBF2 SP140L
OR4K15 SYNM TG AGGF1 ZNF217 SMG6 RPS6KA5 PKD2L1 ITGA2 CSPP1 CAVIN4 NOX4 POTED TMPRSS9 CEP250 TTC6 FAM110B TTN EPS15L1 NAA60 TMEM63B CSPG4 TEK KIAA1755 NR2E3
SEMA3A PCDHGC4 PIGH COBL TMEM161B DCAF4L1 PSMD2 XIRP2 PDSS2 A1CF CXXC4 PHC2 MYO1A CABIN1 PEG3 SORBS1 ZNF280D USP24 AGBL2 DLG2 TSHZ1 EEA1 CHD1L TCP1 PMS1
MS4A7 LONP2 MRPS10 TMPRSS3 SDK1 SLC7A14 DOC2A EP300 USP48 ARHGAP21 SLC27A1 PCDHB5 RBBP5 SUPT6H AKAP4 FAM133B CCDC40 DPYD SBNO1 ZNF784 EIF3A TECPR1 TBC1D9B KSR2 DDX54
SIPA1L3 CREBBP ADAM20 KCNC2 CFAP43 CSMD2 MIER2 SANBR ALDH4A1 ASTN1 FABP7 GARRE1 DDX46 SPANXN4 SKAP1 FMN2 KIAA1958 PPM1L PTPN11 DACT2 TRIM64C SMURF1 YY2 ZC3H3 UBE4B
NOM1 NPY5R OR4L1 FSD2 PIK3CB FLNC SLMAP CTSL MAP10 KCNH4 TRIM72 MAST2 RAB1A IP6K3 ADA2 CYLC2 TSHZ3 SLITRK5 MEGF11 DDX3X SLC35D2 BTBD8 PRPH UBTF MUC4
ZNF479 MPO FSIP2 DOCK2 CDC42BPG ZNF462 IL15 SLC9C1 HIPK1 BIRC6 OSBPL6 BLTP1 DHX37 CPQ NAGLU KRT77 LRP1 PNLDC1 KCTD3 HLA-A RSBN1L B4GALNT2 DEFB123 EPB41L1 TBC1D4
NFYC SCN9A GPR32 COL22A1 ATP10B STYXL2 BTG4 VIPAS39 PTPRC MYO7B PLD2 FCRL1 ERBB2 NCOR1 DPP9 TCP10L2 WDR90 TP53 DCLRE1A ARHGEF4 DRC3 PPP1R16B AFF3 CRELD2 SLC38A10
RASGRF1 TRPV5 RND3 RAPH1 NCAPD3 FRAS1 ADAMTS9 SULT1A4 ADAMTSL1 SLC17A6 SYNJ1 NRXN3 SCN2A MINAR1 THAP7 TLR3 VWF ACACA CELA2B GATA4 OR8H2 SH3TC2 TSPAN8 ZIM2 SLITRK3
TMOD2 CARD8 LRRC37A2 ADAM22 THBS2 SHQ1 RIN3 SP3 AMOT PALD1 DMPK ZNF708 TP53BP1 ARFGAP3 TRIP10 PLXNA1 RP1L1 PARP4 XPO1 COL20A1 TRPC4 PLA2R1 MRPL47 CDO1 CNTN3
CHIA SRSF6 PKD2L2 SRRM2 RUNX1T1 CDK10 PTPN13 KCTD19 USP7 CYP1A2 THSD7A MFAP5 SPSB1 ZBTB25 TBX5 LAMA1 KRTAP4-6 MYO9B ANK1 ZNF534 CLTC CHD7 MTERF3
